Organism: Caenorhabditis elegans
Source: WormBase phenotype annotations

Genes whose perturbation gives this phenotype (8):
- ceh-22 (Homeobox domain-containing protein;Homeobox protein ceh-22): (allele) WBPaper00006440
- gon-14 (HAT C-terminal dimerization domain-containing protein): (allele) WBPaper00006440
- gon-15: (allele) WBPaper00006440
- gon-16: (allele) WBPaper00006440
- lin-12 (lin-12/Notch intracellular domain): (allele) WBPaper00000646
- nhr-25 (Nuclear hormone receptor family member nhr-25): (RNAi) WBPaper00028371
- sel-9 (Suppressor/enhancer of lin-12 protein 9): (RNAi) WBPaper00003577
- tmed-10 (GOLD domain-containing protein): (RNAi) WBPaper00003577

Phenotype: no anchor cell
Animals are missing the anchor cell. In C. elegans the anchor cell is a key organizer of vulval patterning and morphogenesis.
Identifier: WBPhenotype:0002136
Parent terms: is a somatic gonad development variant; is a cell number decreased; is a cell phenotype
